# WIZ (WIZ zinc finger)

Organism: Homo sapiens
Source: TransmiR v3, ChIP-seq

Level 1: binding at a predicted promoter (20):
- hsa-mir-342
- hsa-mir-626
- hsa-mir-1302-3
- hsa-mir-7161
- hsa-mir-1302-10
- hsa-mir-9-3
- hsa-mir-4793
- hsa-mir-7-3
- hsa-mir-486-1
- hsa-mir-12136
- hsa-mir-153-1
- hsa-mir-6859-2
- hsa-mir-5704
- hsa-mir-3925
- hsa-mir-4485
- hsa-mir-4503
- hsa-mir-1208
- hsa-mir-2682
- hsa-mir-422a
- hsa-mir-5699

Level 2: binding at a promoter supported by high-throughput data (6):
hsa-mir-1253, hsa-mir-2909, hsa-mir-4438, hsa-mir-5001, hsa-mir-548ar, hsa-mir-6859-3
